GO term: phosphatase activator activity
Species: Danio rerio
Database: Gene Ontology annotations
Description: Binds to and increases the activity of a phosphatase.
Identifier: GO:0019211
Parent terms: is a enzyme activator activity; is a phosphatase regulator activity
Child terms with annotated genes: protein phosphatase activator activity (9)
Aspect: molecular function
Evidence codes: IEA electronic annotation

Genes annotated directly (1):
- ptpa (protein phosphatase 2 phosphatase activator): enables, IEA

Further genes annotated to more specific terms (8):
tiprl, ambra1a, phactr4a, ppp2r5a, ppp2r5b, ppp4r3a, ambra1b, phactr4b
